Organism: Caenorhabditis elegans
Source: Gene Ontology annotations
Aspect: cellular component
Evidence codes: EXP inferred from experiment; IBA biological aspect of ancestor; IDA direct assay; IEA electronic annotation; ISS sequence or structural similarity

Genes annotated directly (20):
- alx-1 (Apoptosis-linked gene 2-interacting protein X 1): located in, IDA PMID:17997305; IDA PMID:21183797
- amph-1 (Amphiphysin): located in, IDA PMID:19915558
- cdc-42 (Cell division control protein 42 homolog): located in, IDA PMID:17704769; EXP PMID:25775511; IEA
- crp-1 (Cdc-42 Related Protein): located in, IDA PMID:15659649
- F53H1.3 (UDENN domain-containing protein): is active in, IBA | located in, IEA
- glr-1 (Glutamate receptor 1): located in, EXP PMID:17671168; EXP PMID:22252129; IEA
- hmt-1 (Heavy metal tolerance factor 1): located in, IDA PMID:31053883; IEA
- rab-10 (Ras-related protein Rab-10): is active in, IBA | located in, IDA PMID:21183797
- rab-11.1 (Ras-related protein rab-11.1): is active in, IBA | located in, IDA PMID:17704769
- rab-14 (Ras-related protein Rab-14): located in, IEA
- rfip-2 (FIP-RBD domain-containing protein): located in, IEA
- rme-1 (Dynamin-type G domain-containing protein): located in, IDA PMID:19915558
- rme-8 (J domain-containing protein): located in, IDA PMID:16179350
- sdpn-1 (SH3 domain-containing protein): located in, IDA PMID:17997305; IDA PMID:27630264
- snap-29 (Soluble NSF attachment protein 29): located in, IDA PMID:21545795
- spe-39 (Spermatogenesis-defective protein 39): located in, ISS; IEA
- tat-1 (Phospholipid-transporting ATPase tat-1): located in, IDA PMID:18939953
- toca-1 (Transducer of Cdc42-dependent actin assembly protein 1 homolog): located in, EXP PMID:25775511; IEA
- toca-2 (Transducer of Cdc42-dependent actin assembly protein 2 homolog): located in, EXP PMID:25775511; IEA
- vps-33.2 (Vacuolar protein sorting-associated protein 33B): located in, ISS; IEA

Genes annotated directly: is active in, IBA (4):
- ddl-2 (WASH complex subunit homolog 1)
- nhx-5 (Sodium/hydrogen exchanger)
- rab-11.2 (Ras-related protein Rab-25)
- tbc-12 (Rab-GAP TBC domain-containing protein)

Further genes annotated to more specific terms (15):
arf-6, chat-1, cnt-1, ehbp-1, ilys-3, maa-1, rab-35, rab-8, rap-2, rfip-1, scm-1, tsp-12, tsp-14, vps-50, vps-51

GO term: recycling endosome
An organelle consisting of a network of tubules that functions in targeting molecules, such as receptors transporters and lipids, to the plasma membrane.
Identifier: GO:0055037
Synonyms: endosomal recycling compartment
Parent terms: is a endosome
Child terms with annotated genes: recycling endosome lumen (1); recycling endosome membrane (18); EARP complex (2)
